Organism: Mus musculus
Source: miEAA, GO Annotations indirect mature

microRNAs (9):
mmu-miR-669g mmu-miR-335-3p mmu-miR-135b-5p mmu-miR-135a-5p mmu-miR-133a-3p mmu-miR-362-5p mmu-miR-717 mmu-miR-3097-3p mmu-miR-543-3p

microRNA set: negative regulation of meiotic cell cycle (GO:0051447)
